ash1 (absent, small, or homeotic discs 1) (part 2 of 3)
Drosophila melanogaster, GTRD 18.06

Method: at least one ChIP-seq meta-cluster of the factor in the promoter, -1000 to +100 bp from the transcription start site

Bound genes, continued:
CG5466 CG5478 CG5493 CG5498 CG5500 CG5504 CG5510 CG5515 CG5516 CG5521 CG5532 CG5535 CG5541 CG5543 CG5554 CG5555 CG5567 CG5568 CG5569 CG5577 CG5592 CG5608 CG5611 CG5639 CG5641
CG5645 CG5646 CG5653 CG5664 CG5674 CG5676 CG5704 CG5707 CG5708 CG5715 CG5721 CG5726 CG5727 CG5731 CG5742 CG5746 CG5757 CG5758 CG5767 CG5773 CG5776 CG5787 CG5793 CG5800 CG5805
CG5808 CG5810 CG5815 CG5823 CG5828 CG5835 CG5846 CG5850 CG5853 CG5854 CG5861 CG5877 CG5880 CG5885 CG5886 CG5888 CG5902 CG5909 CG5913 CG5916 CG5934 CG5938 CG5946 CG5953 CG5958
CG5961 CG5973 CG5986 CG5989 CG6000 CG6005 CG6006 CG6013 CG6015 CG6023 CG6028 CG6040 CG6051 CG6066 CG6073 CG6083 CG6094 CG6106 CG6126 CG6144 CG6153 CG6163 CG6168 CG6171 CG6178
CG6179 CG6180 CG6191 CG6195 CG6204 CG6230 CG6231 CG6236 CG6254 CG6271 CG6276 CG6277 CG6282 CG6287 CG6293 CG6294 CG6299 CG6310 CG6321 CG6324 CG6325 CG6329 CG6333 CG6340 CG6345
CG6357 CG6409 CG6418 CG6420 CG6421 CG6424 CG6425 CG6426 CG6428 CG6429 CG6443 CG6454 CG6465 CG6470 CG6479 CG6511 CG6550 CG6565 CG6567 CG6574 CG6583 CG6607 CG6610 CG6621 CG6638
CG6650 CG6654 CG6656 CG6659 CG6664 CG6665 CG6674 CG6675 CG6678 CG6683 CG6685 CG6686 CG6689 CG6693 CG6695 CG6700 CG6701 CG6707 CG6712 CG6724 CG6726 CG6729 CG6761 CG6766 CG6769
CG6770 CG6785 CG6788 CG6791 CG6805 CG6813 CG6830 CG6833 CG6843 CG6845 CG6847 CG6878 CG6891 CG6908 CG6912 CG6923 CG6928 CG6933 CG6937 CG6951 CG6959 CG6961 CG6962 CG6966 CG6983
CG6984 CG6985 CG6999 CG7006 CG7011 CG7024 CG7029 CG7044 CG7049 CG7054 CG7065 CG7071 CG7083 CG7091 CG7099 CG7101 CG7110 CG7115 CG7120 CG7130 CG7133 CG7137 CG7139 CG7148 CG7149
CG7156 CG7166 CG7168 CG7182 CG7183 CG7194 CG7202 CG7208 CG7215 CG7218 CG7220 CG7222 CG7227 CG7239 CG7246 CG7255 CG7272 CG7275 CG7289 CG7322 CG7326 CG7328 CG7332 CG7341 CG7369
CG7370 CG7376 CG7379 CG7381 CG7382 CG7386 CG7394 CG7407 CG7408 CG7420 CG7430 CG7453 CG7457 CG7458 CG7460 CG7483 CG7484 CG7488 CG7492 CG7506 CG7509 CG7518 CG7519 CG7523 CG7530
CG7536 CG7544 CG7546 CG7550 CG7556 CG7564 CG7565 CG7582 CG7600 CG7601 CG7611 CG7627 CG7632 CG7639 CG7646 CG7650 CG7655 CG7656 CG7668 CG7685 CG7692 CG7694 CG7706 CG7707 CG7720
CG7728 CG7730 CG7737 CG7739 CG7741 CG7744 CG7745 CG7747 CG7755 CG7766 CG7772 CG7778 CG7781 CG7785 CG7789 CG7791 CG7800 CG7806 CG7810 CG7824 CG7840 CG7841 CG7849 CG7857 CG7872
CG7878 CG7879 CG7881 CG7889 CG7900 CG7903 CG7914 CG7920 CG7943 CG7945 CG7950 CG7963 CG7966 CG7970 CG7974 CG7985 CG7987 CG7988 CG7991 CG7997 CG8001 CG8003 CG8004 CG8010 CG8026
CG8031 CG8032 CG8034 CG8036 CG8042 CG8043 CG8046 CG8051 CG8060 CG8064 CG8066 CG8067 CG8079 CG8089 CG8093 CG8097 CG8112 CG8128 CG8132 CG8135 CG8142 CG8149 CG8152 CG8155 CG8157
CG8159 CG8160 CG8173 CG8176 CG8180 CG8187 CG8188 CG8191 CG8195 CG8197 CG8202 CG8204 CG8206 CG8209 CG8230 CG8237 CG8243 CG8249 CG8272 CG8281 CG8289 CG8292 CG8298 CG8299 CG8300
CG8306 CG8312 CG8314 CG8319 CG8320 CG8321 CG8323 CG8326 CG8353 CG8360 CG8366 CG8372 CG8379 CG8388 CG8389 CG8399 CG8401 CG8405 CG8414 CG8419 CG8420 CG8435 CG8441 CG8460 CG8461
CG8468 CG8475 CG8478 CG8490 CG8500 CG8501 CG8507 CG8516 CG8520 CG8526 CG8531 CG8545 CG8547 CG8569 CG8578 CG8607 CG8611 CG8613 CG8617 CG8620 CG8635 CG8642 CG8646 CG8668 CG8671
CG8673 CG8675 CG8677 CG8679 CG8726 CG8728 CG8745 CG8765 CG8768 CG8777 CG8778 CG8788 CG8814 CG8818 CG8833 CG8837 CG8839 CG8841 CG8858 CG8860 CG8861 CG8870 CG8891 CG8892 CG8908
CG8915 CG8924 CG8925 CG8927 CG8929 CG8939 CG8944 CG8950 CG8993 CG9003 CG9004 CG9008 CG9018 CG9030 CG9044 CG9062 CG9067 CG9068 CG9084 CG9098 CG9107 CG9114 CG9123 CG9132 CG9135
CG9147 CG9150 CG9154 CG9166 CG9171 CG9175 CG9184 CG9205 CG9213 CG9215 CG9231 CG9240 CG9257 CG9265 CG9281 CG9286 CG9288 CG9300 CG9302 CG9304 CG9328 CG9330 CG9331 CG9338 CG9344
CG9346 CG9356 CG9360 CG9372 CG9380 CG9386 CG9391 CG9393 CG9396 CG9399 CG9406 CG9410 CG9426 CG9427 CG9436 CG9449 CG9467 CG9471 CG9485 CG9515 CG9525 CG9536 CG9547 CG9555 CG9577
CG9578 CG9581 CG9586 CG9588 CG9590 CG9609 CG9626 CG9630 CG9636 CG9641 CG9643 CG9646 CG9662 CG9663 CG9667 CG9674 CG9705 CG9706 CG9727 CG9737 CG9743 CG9752 CG9775 CG9776 CG9784
CG9795 CG9799 CG9801 CG9837 CG9839 CG9849 CG9853 CG9855 CG9875 CG9886 CG9890 CG9896 CG9902 CG9915 CG9917 CG9920 CG9921 CG9922 CG9932 CG9933 CG9945 CG9948 CG9951 CG9953 CG9961
CG9967 CG9981 CG9986 CG9988 CG9992 Charon chas chb Chc Chchd2 Chchd3 Chd1 Chd3 Chd64 CheA56a CheB42c CheB93a CheB93b cher CHES-1-like Chi chic chico chif chinmo
chk CHKov1 CHKov2 ChLD3 chm Chmp1 CHMP2B chn CHOp24 Chpf Chrac-14 Chrac-16 chrb Chro Cht11 Cht2 Cht4 Cht8 ci CIA30 Ciao1 CIAPIN1 cib cic cid
cin cindr Cip4 Cipc Cirl Cisd2 Ciz1 ck Cka CkIalpha CkIIalpha CkIIalpha-i1 CkIIalpha-i3 CkIIbeta ckn Cks30A Cks85A cl Clamp Claspin Clbn Clc ClC-a ClC-b ClC-c
Clic CLIP-190 Cln3 Cln7 Clp ClpP ClpX CLS clt clu cm cmb cmet Cmpk Cmtr1 cn cN-IIIB Cnb CNBP cnc Cnep1r2 cni cnir cnn cno
Cnot4 CNPYb Cnx99A Coa7 Coa8 Cog1 Cog2 Cog3 Cog4 Cog6 Cog7 coil Col4a1 cold colt comt cona Cont conu conv Coop Coprox Coq2 Coq3 Coq4
Coq5 Coq6 Coq7 Coq8 Coq9 cora CoRest Corin corn coro corolla Corp Cortactin corto cos Cox10 Cox11 Cox17 COX4 COX5A COX5B COX6B COX7A COX7AL COX7AL2
COX7B COX7C COX7CL COX8 Cp110 Cp190 cpa cpb Cpes cpo Cpr Cpr49Ab Cpr60D Cpr62Ba Cpr67Fb Cpr72Ec Cpr73D Cpsf100 Cpsf160 Cpsf6 Cpsf73 CPT2 cpx CR10102 CR11386
CR14033 CR14117 CR15345 CR18166 CR18217 CR18228 CR31032 CR33221 CR33222 CR33318 CR33319 CR40190 CR42875 CR43142 CR43158 CR43240 CR43281 CR43361 CR43364 CR43670 CR43671 CR43727 CR44003 CR44079 CR44383
CR45033 CR45315 CR45716 CR9337 Crag CRAT crb crc CrebA CrebB CREG Creld CRIF crim Crk crm CRMP crn crok crol CROT crp crq Crtc cry
Cse1 Csk Csl4 CSN1b CSN3 CSN4 CSN5 CSN6 CSN7 CSN8 Csp CstF50 CstF64 csul csw ct cta CtBP CTCF Ctf4 Cth CtIP Ctl2 Ctns ctp
Ctr1A Ctr9 ctrip CtsB CtsF CtsK1 CtsL1 CtsL4 Ctu1 Ctu2 cu Cubn2 cue cuff Cul1 Cul2 Cul3 Cul4 Cul5 Cul6 cup cutlet cv cv-2 cv-c
cv-d Cwc25 cwo cyc CycA CycB CycB3 CycC CycD CycE CycG CycH CycK CycT CycY Cyfip CYLD Cyp1 Cyp12a5 Cyp12c1 Cyp28a5 cyp33 Cyp40 Cyp4aa1 Cyp4ac1
Cyp4ad1 Cyp4ae1 Cyp4d20 Cyp4e2 Cyp4p1 Cyp6a13 Cyp6a14 Cyp6a15Psi Cyp6a16 Cyp6a17 Cyp6a20 Cyp6a22 Cyp6a23 Cyp6a9 Cyp6u1 Cyp6v1 Cyp9f2 Cyp9f3 Cyp9h1 cype Cypl cyr Cys CysRS CysRS-m
cyst Cyt-b5 Cyt-b5-r Cyt-c-p Cyt-c1 D D1 D12 D19A D19B D2hgdh d4 da DAAM Daao1 Dab dac dachs Dad Dad1 daed dah dally dao dap
Dap160 dare Dark daw Daxx Dbct dbe dbo Dbp21E2 Dbp45A Dbp73D Dbp80 dbr DCAF12 Dci dco Dcp-1 DCP1 DCP2 Dcps Dcr-1 Dcr-2 DCTN1-p150 DCTN2-p50 DCTN3-p24
DCTN4-p62 DCTN5-p25 DCTN6-p27 Dd Ddrgk1 Ddx1 Ddx56 Deaf1 Debcl DEF8 defl Dek del Delta deltaCOP Den1 DENR Der-1 Der-2 Dera Desat1 Det Df31 Dfd Dg
Dgat2 Dgkepsilon dgo Dgp-1 dgrn dgt1 dgt2 dgt3 dgt4 dgt5 dgt6 Dh31-R Dh44 Dh44-R2 Dhc36C Dhc64C dhd Dhdds Dhfr Dhit Dhod DhpD Dhpr Dhps Dhrs4
Dhx15 dia Diap1 Diap2 Dic1 didum Diedel Dif dikar Dim1 Dip-B Dip-C DIP-epsilon DIP1 DIP2 Dis3 Dis3l2 disco disco-r disp dj-1beta dl Dlc90F dlg1 Dlg5
Dlic Dlip1 Dlip2 Dlip3 Dlish Dll dlp dlt DMAP1 dmGlut dmpd dmrt93B dmrt99B dmt Dmtn DnaJ-1 DnaJ-60 DnaJ-H DNAlig1 DNAlig4 dnc dnk dnr1 dnt Dnz1
Doa dob Doc1 Doc2 Doc3 dock dod Dok Dolk dom dome dop dor Dora dos Dp Dp1 dpa Dpck DPCoAC Dph1 Dph2 Dph3 Dph4 Dph5
Dpit47 Dpm1 Dpm2 Dpm3 dpp DppIII dpr14 dpr17 dpr18 dpr19 dpr2 Dpy-30L1 Dr Drak Drat dre4 Dredd Dref Drep2 Drep4 Drgx Drice drk drl drm
drn Droj2 Dronc drongo drosha Drp1 drpr Drsl6 Dscam1 dsd dsh Dsor1 Dsp1 dsx dsx-c73A Dtd dtn Dtwd2 Duba DUBAI dup Dup99B Dus1 Dus2 Dus3
Dus4 dUTPase dve dwg dx Dyb Dyrk2 Dyrk3 Dyro Dys Dysb e E(bx) E(Pc) e(r) E(spl)m3-HLH E(spl)malpha-BFM E(spl)mbeta-HLH E(var)3-9 e(y)2 e(y)2b e(y)3 E(z) E23 E2f1
E2f2 E5 ea Eaat1 Eaf Eaf6 eag ear eas east eater Eato Eb1 ebd1 ebd2 ebi ebo ec ecd Echs1 eco EcR ECSIT Ect3 ed
Edc3 Edem1 Edem2 Edg84A edl EDTP eEF1alpha1 eEF1alpha2 eEF1beta eEF1delta eEF1gamma eEF2 eEF5 eEFSec Efa6 eff Efr eg Egfr egg egh egl Eglp1 Eglp4 Egm
egr Eh Ehbp1 eIF1 eIF1A eIF2A eIF2alpha eIF2Balpha eIF2Bbeta eIF2Bdelta eIF2Bepsilon eIF2beta eIF2Bgamma eIF2D eIF3a eIF3b eIF3c eIF3d1 eIF3e eIF3f1 eIF3g1 eIF3h eIF3i eIF3j eIF3k
eIF3l eIF3m eIF4A eIF4B eIF4E1 eIF4E6 eIF4EHP eIF4G1 eIF4G2 eIF4H1 eIF5 eIF5B eIF6 Eip63E Eip63F-1 Eip74EF Eip75B Eip78C Ekar elB Elba2 elg1 elgi elm EloA
EloB EloC Elp1 Elp2 Elp3 Elp4 Elp5 Elp6 Elys ema emb emc EMC1 EMC10 EMC2A EMC2B EMC3 EMC4 EMC5 EMC6 EMC7 EMC8-9 emei emp EMRE
ems en ena enc EndoA EndoB EndoG EndoGI endos ENGase Eno enok Enoph ens Ent1 Ent2 Eogt Epac Epg5 Eph Ephrin Epp Eps-15 epsilonCOP Erasp
Ercc1 eRF1 eRF3 ergic53 erm Ero1L ERp44 ERp60 ERR Es2 esc escl Esyt2 et Etfb ETHR Etl1 Ets21C Ets96B Ets97D Evi5 ewg exd Exd2 exex
Exn Exo70 Exo84 exu ey eya eyg f-cup Fa2h fab1 fabp Fadd faf Faf2 Fak fal FAM21 Fam92 fan Fancd2 FANCI Fancl Fancm fand Fas1
Fas2 Fas3 FASN1 Fatp1 Fatp3 fax FBgn0001974 FBgn0001981 FBgn0003328 FBgn0003888 FBgn0004364 FBgn0010812 FBgn0014002 FBgn0015393 FBgn0019643 FBgn0021818 FBgn0022772 FBgn0025683 FBgn0025687 FBgn0026370 FBgn0027885 FBgn0028336 FBgn0028974 FBgn0028993 FBgn0029082
FBgn0029899 FBgn0030170 FBgn0030294 FBgn0031821 FBgn0031842 FBgn0032361 FBgn0032906 FBgn0033075 FBgn0033356 FBgn0033359 FBgn0033465 FBgn0034496 FBgn0035416 FBgn0035707 FBgn0035987 FBgn0036125 FBgn0036660 FBgn0036998 FBgn0036999 FBgn0037010 FBgn0037636 FBgn0037726 FBgn0037744 FBgn0038035 FBgn0038341
FBgn0038421 FBgn0038639 FBgn0039177 FBgn0039450 FBgn0039959 FBgn0040237 FBgn0040813 FBgn0044510 FBgn0050497 FBgn0051713 FBgn0052226 FBgn0053199 FBgn0058178 FBgn0082953 FBgn0083984 FBgn0086031 FBgn0086037 FBgn0086047 FBgn0086058 FBgn0086080 FBgn0086081 FBgn0086082 FBgn0259234 FBgn0259700 FBgn0259704
FBgn0259705 FBgn0259979 FBgn0260388 FBgn0260441 FBgn0261014 FBgn0261353 FBgn0261381 FBgn0262511 FBgn0263039 FBgn0263740 FBgn0263755 FBgn0264740 FBgn0264741 FBgn0264751 FBgn0264816 FBgn0265180 FBgn0265182 FBgn0265185 FBgn0265186 FBgn0265189 FBgn0265190 FBgn0265191 FBgn0265193 FBgn0265434 FBgn0265625
FBgn0265988 FBgn0266421 FBgn0266441 FBgn0266452 FBgn0266526 FBgn0267727 FBgn0267912 FBgn0284250 FBgn0285962 fbl Fbl6 fbp Fbp1 Fbw5 Fbxl4 FBXO11 Fbxo42 Fcp1 Fcp3C fd102C fd96Cb Fdh fdl Fdx1 Fdx2
FeCH Fem-1 Fen1 fend feo FER Fer1HCH Fer2LCH Fer3 fest Fgop2 fh Fhos Fib Fibp Fic fidipidine Fie FIG4 Fign Fili Fim Fip1 fipi Fis1
Fit1 Fit2 Fitm Fkbp12 Fkbp14 Fkbp39 Fkbp59 fkh fl(2)d Flacc Flad1 FLASH flfl fliI flip fln Flo1 Flo2 flr flw Fmo-2 Fmr1 fmt fng Fnta
Fntb foi fok fon for form3 FoxK foxo Fpgs1 Fpps fra fray frc FRG1 frj Frl frtz fru fry fs(1)h fs(1)K10 fs(1)N fs(1)Yb Fs(2)Ket fs(2)ltoPP43
fsd Fsn ftz ftz-f1 fu Fuca FucT6 FucTB Fur1 fusl fwd fwe fws fy fz fz2 fz3 fz4 fzr fzy g G9a GAA1 Gabat GABPI
Gadd45 Gale galectin Galk galla-1 galla-2 Galphaf Galphai Galphao Galphaq Galphas Galt GalT1 gammaCOP gammaSnap1 gammaTub23C gammaTub37C GAPcenA Gapdh1 Gapdh2 GAPsec Gapvd1 Gar1 Gart garz
gas Gas41 Gasz GatA GATAd GATAe GatB GatC gb gbb Gbeta13F Gbeta5 Gbeta76C Gbs-70E GC1 GCC185 GCC88 gce GckIII gcl Gclc Gclm gcm2 Gcn2 Gcn5
Gcna GCS1 GCS2alpha GCS2beta gd Gdap1 Gdap2 Gdh Gdi gdl gdl-ORF39 Ge-1 GEFmeso gek Gel gem Gem2 Gem3 Gem4b geminin Gen Gfat2 gfzf Gga Ggamma1
ghi gig GIIIspla2 GILT1 Gint3 Gip Girdin gish Git Gk1 Gk2 gkt GLaz GlcAT-I GlcAT-P GlcAT-S GlcT Gle1 glec Glg1 Gli GlnRS glo Glo1 glob1
Glos GLS Glt glu GluProRS GluRS-m Glut4EF Glyat Glyp GlyRS Glys GM130 Gmap Gmd Gmer GMF Gmppa Gmppb GNBP1 GNBP2 GNBP3 Gnf1 Gnmt Gnpat Gnpnat
Gnptab gny goe gol Golgin104 Golgin245 Golgin84 Golgin97 Gorab Gos28 Got1 Got2 Gp150 Gp210 Gp93 Gpat4 Gpdh1 Gpdh3 GPHR Gpo1 gpp Gprk1 Gprk2 Gr28b Gr5a
Gr61a Gr63a Gr97a Graf GramD1B Grasp65 grass grau grh Grip128 Grip163 Grip71 Grip75 Grip84 Grip91 grk grn grnd gro grp Grp170 grsm Grx1 Grx3 Grx5
Gs1 Gs1l gsb Gsc GstD1 GstD2 GstD3 GstD7 GstE10 GstE12 GstE13 GstE14 GstE2 GstE3 GstE5 GstO1 GstO2 GstO3 GstT1 GstT2 GstT3 GstT4 GstZ1 Gtpx gudu
Gug gukh gus gw gwl GXIVsPLA2 Gyc76C Gycalpha99B Gycbeta100B Gyf gzl H H15 Hacd2 Hacl Had2 Hakai ham hang Hap40 Hasp Haspin Hat1 hay HBS1
Hcf Hcs hd HDAC1 HDAC3 HDAC4 HDAC6 hdly hdm He HEATR2 hebe heca Hecw heix Hel25E Hel89B Helz Hem HemK1 HemK2 hemo Hen1 hep heph
her HERC2 Herc4 Herp Hers Hex-A Hexim Hexo2 hfp hfw Hgsnat HGTX hh Hibch hid Hil Hinfp HINT1 HIP HIP-R Hip1 Hip14 HipHop Hipk HIPP1
Hira His-Psi:CR31614 His-Psi:CR33805 His1:CG33804 His2A:CG33865 His2Av His3.3A His3.3B His3:CG33866 His4r HisCl1 HisRS HisT hiw Hk HLH4C Hmbs Hmg-2 Hmgcl Hmgcr HmgD Hmgs HmgZ Hml Hmr
Hmt-1 Hmt4-20 Hmu Hnf4 hng1 hng2 HnRNP-K Ho hob hog holn1 homer hook hop Hou how HP1b HP1c HP1D3csd HP4 HP5 Hpf1 Hph hpo hppy
Hpr1 hpRNA:CR18854 HPS1 HPS4 Hr3 Hr38 Hr39 Hr4 Hr51 Hr78 Hr96 Hrb27C Hrb87F Hrb98DE Hrd3 hrg hrm Hrs hry Hs2st Hs6st Hsc20 Hsc70-3 Hsc70-4 Hsc70-5
Hsdl2 Hsepi Hsf Hsl Hsp110 Hsp22 Hsp23 Hsp26 Hsp27 Hsp60A Hsp68 Hsp70Ba Hsp83 HSPBAP1 HSPC300 hth htk htl HtrA2 hts htt Hus1-like HUWE1 hwt Hyccin
hyd Hydr1 Hydr2 Hyls1 hyx hzg I-2 Ibf1 Ibf2 IBIN ICA69 Ice1 Ice2 icln Icmt ics ida idc Ide Idgf1 Idgf2 Idgf3 Idgf4 Idgf6 Idh
Idh3a Idh3b Idh3g Idi if ifc Ifrd1 IFT43 IFT52 IFT57 Ih ihog IKKbeta IKKepsilon IleRS IleRS-m Ilk Ilp6 Ilp8 IM18 imd Iml1 Imp Impbeta11 ImpE3
ImpL2 inaE inaF-C inc Incenp indra Indy ine Ing3 Ing5 Ino80 Inos INPP5E InR insb insv IntS1 IntS10 IntS11 IntS12 IntS14 IntS2 IntS3 IntS4 IntS6
IntS8 IntS9 inv Invadolysin Inx2 Inx5 Ip259 IP3K1 IP3K2 Ip6k IPIP Ipk1 Ipk2 iPLA2-VIA Ipo9 Ipp Ir25a Ir31a Ir48c Ir60b Ir60e Ir76a Irbp Irbp18 Irc
Ire1 Irk1 Irk3 Irp-1A Irp-1B IRSp53 Iru IscU Isha Ist1 Iswi ItgaPS5 Itgbn ITP ix jagn janA janB jar Jarid2 Jasper jb jdp jet Jhbp4
Jheh1 Jheh2 JhI-21 JhI-26 jigr1 JIL-1 jim jing JMJD4 JMJD5 JMJD6 JMJD7 Jon25Bi Jon65Ai Josd jp Jra jtb JTBR jub jumu Jupiter jvl Jwa Kah
Kal1 Kank Kap-alpha1 Kap-alpha3 Kap3 kappaB-Ras Karybeta3 Kat60 kat80 kay Kaz kcc Kcmf1 KdelR Kdm2 Kdm3 Kdm4A Kdm4B Kdm5 kdn Kdsr Keap1 Kebab kek1 kek4
kel ken kermit key Khc Khc-73 kibra Kif3C kin17 kipf kis kkv klar Klc KLHL18 Klp10A Klp31E Klp3A Klp64D Klp67A Klp68D Klp98A klu Kmn1 Kmn2
kmr kn ko koi Kots KP78a KP78b Kpc1 Kpc2 Kr Kr-h1 Kr-h2 kra kraken kri krimp Krn KrT95D krz ksh ksr kst kto Ku80 Kua
kud kug kuk Kul kune kuz Kyat kz l(1)10Bb l(1)G0004 l(1)G0020 l(1)G0196 l(1)G0289 l(1)G0320 l(1)G0469 l(2)03659 l(2)05287 l(2)05714 l(2)09851 l(2)10685 l(2)34Fc l(2)34Fd l(2)37Bb l(2)37Cb l(2)37Cd
l(2)dtl l(2)gd1 l(2)gl l(2)k01209 l(2)k05819 l(2)k09022 l(2)k09848 l(2)k09913 l(2)k10201 l(2)k14505 l(2)SH0834 l(3)04053 l(3)05822 l(3)07882 l(3)72Dn l(3)72Dp l(3)73Ah l(3)76BDm l(3)87Df l(3)L1231 l(3)mbn l(3)mbt l(3)neo43 l(3)psg2 L2HGDH
La lab Lac lace Lam lama LamC Lamp1 Lamtor1 Lamtor2 Lamtor3 Lamtor4 Lamtor5 LanA LanB1 LanB2 lap Lap1 Lapsyn Lar lark larp Larp4B Larp7 Las
Lasp lawc lbe lbk lbl lbm LBR Lcp2 Lcp3 Lcp9 Ldaf1 ldbr lds Leash lectin-22C lectin-24Db lectin-28C lectin-33A Lectin-galC1 Lerp Letm1 LeuRS LeuRS-m levy lft
lgs Lhr lic lig lili lilli Lim1 LIMK1 lin lin-52 Lint-1 Lint-O Lip4 Liprin-alpha Liprin-beta Liprin-gamma Lipt1 Lipt2 Lis-1 Lk6 Lkb1 LManI LManII lmgA lmgB
Lmpt lncRNA:CR15061 lncRNA:CR30055 lncRNA:CR31044 lncRNA:CR31840 lncRNA:CR32027 lncRNA:CR32218 lncRNA:CR32368 lncRNA:CR32385 lncRNA:CR32582 lncRNA:CR32636 lncRNA:CR32660 lncRNA:CR33942 lncRNA:CR33963 lncRNA:CR34044 lncRNA:CR41257 lncRNA:CR42549 lncRNA:CR42646 lncRNA:CR42657 lncRNA:CR42719 lncRNA:CR42746 lncRNA:CR42861 lncRNA:CR42862 lncRNA:CR43126 lncRNA:CR43130
lncRNA:CR43144 lncRNA:CR43148 lncRNA:CR43242 lncRNA:CR43256 lncRNA:CR43301 lncRNA:CR43423 lncRNA:CR43431 lncRNA:CR43459 lncRNA:CR43493 lncRNA:CR43496 lncRNA:CR43498 lncRNA:CR43604 lncRNA:CR43606 lncRNA:CR43611 lncRNA:CR43626 lncRNA:CR43643 lncRNA:CR43644 lncRNA:CR43650 lncRNA:CR43651 lncRNA:CR43654 lncRNA:CR43656 lncRNA:CR43685 lncRNA:CR43686 lncRNA:CR43704 lncRNA:CR43724
lncRNA:CR43752 lncRNA:CR43753 lncRNA:CR43765 lncRNA:CR43808 lncRNA:CR43830 lncRNA:CR43837 lncRNA:CR43855 lncRNA:CR43857 lncRNA:CR43878 lncRNA:CR43883 lncRNA:CR43900 lncRNA:CR43907 lncRNA:CR43911 lncRNA:CR43918 lncRNA:CR43945 lncRNA:CR43958 lncRNA:CR43961 lncRNA:CR43973 lncRNA:CR43983 lncRNA:CR43988 lncRNA:CR43989 lncRNA:CR43995 lncRNA:CR44016 lncRNA:CR44017 lncRNA:CR44032
lncRNA:CR44034 lncRNA:CR44056 lncRNA:CR44060 lncRNA:CR44068 lncRNA:CR44078 lncRNA:CR44092 lncRNA:CR44097 lncRNA:CR44103 lncRNA:CR44127 lncRNA:CR44129 lncRNA:CR44133 lncRNA:CR44145 lncRNA:CR44146 lncRNA:CR44149 lncRNA:CR44150 lncRNA:CR44161 lncRNA:CR44172 lncRNA:CR44206 lncRNA:CR44209 lncRNA:CR44218 lncRNA:CR44268 lncRNA:CR44274 lncRNA:CR44276 lncRNA:CR44281 lncRNA:CR44284
lncRNA:CR44285 lncRNA:CR44292 lncRNA:CR44294 lncRNA:CR44295 lncRNA:CR44299 lncRNA:CR44315 lncRNA:CR44316 lncRNA:CR44331 lncRNA:CR44334 lncRNA:CR44339 lncRNA:CR44384 lncRNA:CR44392 lncRNA:CR44410 lncRNA:CR44415 lncRNA:CR44417 lncRNA:CR44440 lncRNA:CR44441 lncRNA:CR44444 lncRNA:CR44451 lncRNA:CR44458 lncRNA:CR44463 lncRNA:CR44467 lncRNA:CR44489 lncRNA:CR44498 lncRNA:CR44499
lncRNA:CR44503 lncRNA:CR44507 lncRNA:CR44511 lncRNA:CR44517 lncRNA:CR44518 lncRNA:CR44524 lncRNA:CR44526 lncRNA:CR44536 lncRNA:CR44537 lncRNA:CR44539 lncRNA:CR44544 lncRNA:CR44545 lncRNA:CR44551 lncRNA:CR44556 lncRNA:CR44589 lncRNA:CR44616 lncRNA:CR44619 lncRNA:CR44632 lncRNA:CR44655 lncRNA:CR44660 lncRNA:CR44662 lncRNA:CR44692 lncRNA:CR44712 lncRNA:CR44713 lncRNA:CR44714
lncRNA:CR44715 lncRNA:CR44717 lncRNA:CR44720 lncRNA:CR44726 lncRNA:CR44727 lncRNA:CR44728 lncRNA:CR44733 lncRNA:CR44740 lncRNA:CR44741 lncRNA:CR44749 lncRNA:CR44758 lncRNA:CR44759 lncRNA:CR44762 lncRNA:CR44763 lncRNA:CR44764 lncRNA:CR44775 lncRNA:CR44776 lncRNA:CR44782 lncRNA:CR44784 lncRNA:CR44805 lncRNA:CR44809 lncRNA:CR44814 lncRNA:CR44826 lncRNA:CR44831 lncRNA:CR44842
lncRNA:CR44845 lncRNA:CR44865 lncRNA:CR44867 lncRNA:CR44868 lncRNA:CR44885 lncRNA:CR44895 lncRNA:CR44904 lncRNA:CR44912 lncRNA:CR44930 lncRNA:CR44933 lncRNA:CR44938 lncRNA:CR44966 lncRNA:CR44974 lncRNA:CR44977 lncRNA:CR44985 lncRNA:CR44986 lncRNA:CR44994 lncRNA:CR44999 lncRNA:CR45018 lncRNA:CR45039 lncRNA:CR45054 lncRNA:CR45117 lncRNA:CR45118 lncRNA:CR45165 lncRNA:CR45166
lncRNA:CR45168 lncRNA:CR45181 lncRNA:CR45183 lncRNA:CR45187 lncRNA:CR45196 lncRNA:CR45201 lncRNA:CR45212 lncRNA:CR45215 lncRNA:CR45217 lncRNA:CR45221 lncRNA:CR45232 lncRNA:CR45233 lncRNA:CR45245 lncRNA:CR45251 lncRNA:CR45267 lncRNA:CR45269 lncRNA:CR45284 lncRNA:CR45291 lncRNA:CR45297 lncRNA:CR45298 lncRNA:CR45320 lncRNA:CR45321 lncRNA:CR45324 lncRNA:CR45339 lncRNA:CR45340
lncRNA:CR45352 lncRNA:CR45363 lncRNA:CR45393 lncRNA:CR45400 lncRNA:CR45404 lncRNA:CR45407 lncRNA:CR45422 lncRNA:CR45425 lncRNA:CR45433 lncRNA:CR45438 lncRNA:CR45444 lncRNA:CR45446 lncRNA:CR45461 lncRNA:CR45463 lncRNA:CR45471 lncRNA:CR45472 lncRNA:CR45474 lncRNA:CR45478 lncRNA:CR45517 lncRNA:CR45530 lncRNA:CR45552 lncRNA:CR45559 lncRNA:CR45564 lncRNA:CR45566 lncRNA:CR45567
lncRNA:CR45568 lncRNA:CR45582 lncRNA:CR45583 lncRNA:CR45609 lncRNA:CR45610 lncRNA:CR45618 lncRNA:CR45632 lncRNA:CR45637 lncRNA:CR45638 lncRNA:CR45639 lncRNA:CR45640 lncRNA:CR45643 lncRNA:CR45650 lncRNA:CR45660 lncRNA:CR45661 lncRNA:CR45668 lncRNA:CR45670 lncRNA:CR45678 lncRNA:CR45681 lncRNA:CR45684 lncRNA:CR45717 lncRNA:CR45755 lncRNA:CR45756 lncRNA:CR45793 lncRNA:CR45805
lncRNA:CR45808 lncRNA:CR45820 lncRNA:CR45833 lncRNA:CR45914 lncRNA:CR45937 lncRNA:CR45939 lncRNA:CR45940 lncRNA:CR45949 lncRNA:CR45973 lncRNA:CR45997 lncRNA:CR46004 lncRNA:CR46006 lncRNA:CR46009 lncRNA:CR46015 lncRNA:CR46035 lncRNA:CR46036 lncRNA:CR46061 lncRNA:CR46064 lncRNA:CR46085 lncRNA:CR46094 lncRNA:CR46095 lncRNA:CR46112 lncRNA:CR46119 lncRNA:CR46196 lncRNA:CR46198
lncRNA:CR46204 lncRNA:CR46212 lncRNA:CR46243 lncRNA:CR46249 lncRNA:CR46257 lncRNA:CR46258 lncRNA:CR46265 lncRNA:CR46268 lncRNA:CR46322 lncRNA:CR46336 lncRNA:flam lncRNA:Hsromega lncRNA:iab8 lncRNA:Irar lncRNA:marge lncRNA:roX1 lncRNA:roX2 lncRNA:yar Lnk Lnpk loaf lobo loco loj lok
lola lolal Lon lost LPCAT Lpin LpR2 Lpt lqf lqfR Lrch LRP1 Lrp4 Lrpprc2 LRR Lrr47 Lrrk Lsd-1 LSm-4 LSm1 Lsm10 Lsm12a LSm3 LSm7 lsn
Lst8 lt Ltn1 LTV1 luna lush lute lva lwr LysB LysRS LysS LysX Lztr1 m-cup M1BP M6 M7BP mab-21 mAcon1 Mad Mad1 mad2 Madm mael
maf-S Maf1 MAGE Magi mago MagR magu mahe mahj mal Mal-B2 mam mamo MAN1 Manf Map205 Map60 MAPk-Ak2 Mapmodulin Marcal1 Marf Marf1 mars mask Mat1
Mat89Ba mats Mau2 mav Max mbc MBD-like MBD-R2 mbf1 mbl mbm mbo Mbs mbt Mcad Mccc1 Mccc2 Mcm10 Mcm2 Mcm3 Mcm5 Mcm6 Mcm7 Mco4 MCPH1
Mcr Mct1 Mctp MCTS1 MCU Mdh1 Mdh2 mdlc mdu mdy me31B Mec2 Med MED1 MED10 MED11 MED14 MED15 MED16 MED17 MED18 MED19 MED20 MED21 MED22
MED23 MED24 MED25 MED26 MED27 MED28 MED30 MED31 MED4 MED6 MED7 MED8 MED9 Mef2 mEFG1 mEFTs mEFTu1 Megf8 mei-217 mei-218 mei-38 mei-41 mei-9 mei-P22 mei-P26
mei-S332 mei-W68 Meics meigo Mekk1 melt Meltrin Membrin Men Men-b MEP-1 Mer Mes2 Mesh1 MESK2 MESR3 MESR4 MESR6 Met MetRS MetRS-m Mettl14 Mettl2 Mettl3 Mettl4
Mettl5 mew Mfap1 mfas Mfe2 mfr mfrn MFS10 MFS14 MFS15 MFS16 MFS17 MFS18 MFS3 Mgat1 Mgat2 Mgat3 Mgat4a mge mgl mGluR mgr Mgstl Mgtor mh
Mhcl mi Mi-2 mia mib1 mib2 Mic26-27 Mical MICAL-like MICU1 MICU3 mid mIF2 mIF3 Miga milt mim Mink mino mio Miox mip120 mip130 mip40 miple2
Mipp2 mir-1008 mir-11182 mir-13a mir-13b-1 mir-184 mir-2493 mir-2496 mir-2501 mir-252 mir-275 mir-279 mir-282 mir-2c mir-303 mir-305 mir-308 mir-318 mir-34 mir-3641 mir-3643 mir-3645 mir-4910 mir-4911 mir-4912
